# PMC1420312__F5

Organism: Homo sapiens
Source: Harmonizome dataset PFOCR Pathway Figure Associations 2024
Set type: pathway
Association: protein-pathway associations extracted from figures in published literature
Measurement: association by literature curation

Impact of SV40 ST on the Notch, Wnt, and Hedgehog Pathways (Pathway Figure Optical Character Recognition, )

Genes (45):
- WT1 (WT1 transcription factor)
- CLDN1 (claudin 1)
- JUP (junction plakoglobin)
- TLE4 (TLE family member 4, transcriptional corepressor)
- GLG1 (golgi glycoprotein 1)
- ANXA4 (annexin A4)
- WNT5B (Wnt family member 5B)
- PSAT1 (phosphoserine aminotransferase 1)
- GBP2 (guanylate binding protein 2)
- CDH5 (cadherin 5)
- OAS1 (2'-5'-oligoadenylate synthetase 1)
- SMAD3 (SMAD family member 3)
- CTNNB1 (catenin beta 1)
- FN1 (fibronectin 1)
- LEF1 (lymphoid enhancer binding factor 1)
- FBN2 (fibrillin 2)
- TSPAN7 (tetraspanin 7)
- SOX7 (SRY-box transcription factor 7)
- BOP1 (BOP1 ribosomal biogenesis factor)
- ICAM1 (intercellular adhesion molecule 1)
- CD44 (CD44 molecule (IN blood group))
- MYC (MYC proto-oncogene, bHLH transcription factor)
- HDAC1 (histone deacetylase 1)
- WNT7A (Wnt family member 7A)
- MT-CO2 (mitochondrially encoded cytochrome c oxidase II)
- FZD7 (frizzled class receptor 7)
- WNT11 (Wnt family member 11)
- DLL1 (delta like canonical Notch ligand 1)
- SPN (sialophorin)
- MMP7 (matrix metallopeptidase 7)
- SMO (smoothened, frizzled class receptor)
- GLI2 (GLI family zinc finger 2)
- ANGPT1 (angiopoietin 1)
- LRP1 (LDL receptor related protein 1)
- AK2 (adenylate kinase 2)
- APC (APC regulator of Wnt signaling pathway)
- ID2 (inhibitor of DNA binding 2)
- NOTCH2 (notch receptor 2)
- DUSP6 (dual specificity phosphatase 6)
- MMP3 (matrix metallopeptidase 3)
- JAG1 (jagged canonical Notch ligand 1)
- DKK1 (dickkopf Wnt signaling pathway inhibitor 1)
- SHH (sonic hedgehog signaling molecule)
- BCL9 (BCL9 transcription coactivator)
- DDX18 (DEAD-box helicase 18)

Study: PMC1420312
Link: https://pfocr.wikipathways.org/figures/PMC1420312__F5.html
